# AT2 cells, Lung

Organism: Mus musculus
Source: singleCellBase
Tissue: Lung

Markers, PMID 32989251 (1):
- Sftpc (surfactant associated protein C)

Papers: STAT3-BDNF-TrkB signaling promotes alveolar epithelial regeneration after lung injury
